Organism: Saccharomyces cerevisiae S288C
Source: Gene Ontology annotations
Aspect: biological process
Evidence codes: IBA biological aspect of ancestor

Genes annotated directly (3):
- ELO1: involved in, IBA
- ELO2: involved in, IBA
- ELO3: involved in, IBA

GO term: fatty acid elongation, polyunsaturated fatty acid
Elongation of a fatty acid chain into which two or more C-C double bonds have been introduced.
Identifier: GO:0034626
Parent terms: is a fatty acid elongation, unsaturated fatty acid
